atrioventricular septal defect
Mus musculus, Mouse Genome Informatics, Mammalian Phenotype annotations of single-gene genotypes

defects in the thin membranous structure between the right atrium and left ventricle that arise from faulty development of the embryonic endocardial cushions; the spectrum ranges from a primum atrial septal defect and cleft mitral valve, known as a partial atrioventricular septal defect (partial AVSD), to defects of both the primum atrial septum and inlet ventricular septum and the presence of a common atrioventricular valve, referred to as complete atrioventricular septal defect (complete AVSD)

Identifier: MP:0010412
Synonyms: Atrioventricular canal (endocardial cushion defect); atrioventricular canal defect; AV septal defect; AVC; AVCD; AVSD
Parent terms: is a abnormal atrioventricular septum morphology
Child terms with annotated genes: complete atrioventricular septal defect (31); partial atrioventricular septal defect (1)

Genes whose perturbation gives this phenotype (108):
- Adamts6 (ADAM metallopeptidase with thrombospondin type 1 motif 6): Adamts6<b2b1879.1Clo>/Adamts6<b2b1879.1Clo>; Adamts6<b2b2029Clo>/Adamts6<b2b2029Clo>; Adamts6<b2b2228Clo>/Adamts6<b2b2228Clo>; 6 more
- Anks6 (ankyrin repeat and sterile alpha motif domain containing 6): Anks6<b2b1801.1Clo>/Anks6<b2b1801.1Clo>; Anks6<tm1d(KOMP)Wtsi>/Anks6<tm1d(KOMP)Wtsi> PMID:32886109
- Ap2b1 (adaptor-related protein complex 2, beta 1 subunit): Ap2b1<b2b2321Clo>/Ap2b1<b2b2321Clo>
- b2b1146Clo: b2b1146Clo/b2b1146Clo
- b2b1163Clo: b2b1163Clo/b2b1163Clo
- b2b1436Clo: b2b1436Clo/b2b1436Clo
- b2b1456Clo: b2b1456Clo/b2b1456Clo
- b2b1519Clo: b2b1519Clo/b2b1519Clo
- b2b1580Clo: b2b1580Clo/b2b1580Clo
- b2b1625Clo: b2b1625Clo/b2b1625Clo
- b2b1801Clo: b2b1801Clo/b2b1801Clo
- b2b1835Clo: b2b1835Clo/b2b1835Clo
- b2b1876Clo: b2b1876Clo/b2b1876Clo
- b2b1929Clo: b2b1929Clo/b2b1929Clo
- b2b1941Clo: b2b1941Clo/b2b1941Clo
- b2b2012.1Clo: b2b2012.1Clo/b2b2012.1Clo
- b2b2012Clo: b2b2012Clo/b2b2012Clo
- b2b2025.2Clo: b2b2025.2Clo/b2b2025.2Clo
- b2b2025Clo: b2b2025Clo/b2b2025Clo
- b2b2059Clo: b2b2059Clo/b2b2059Clo
- b2b2140Clo: b2b2140Clo/b2b2140Clo
- b2b2350Clo: b2b2350Clo/b2b2350Clo
- b2b2459Clo: b2b2459Clo/b2b2459Clo
- b2b2588Clo: b2b2588Clo/b2b2588Clo
- b2b2696.1Clo: b2b2696.1Clo/b2b2696.1Clo
- b2b2696.2Clo: b2b2696.2Clo/b2b2696.2Clo
- b2b2696Clo: b2b2696Clo/b2b2696Clo
- b2b2736.2Clo: b2b2736.2Clo/b2b2736.2Clo
- b2b2736Clo: b2b2736Clo/b2b2736Clo
- b2b2739Clo: b2b2739Clo/b2b2739Clo
- b2b2821Clo: b2b2821Clo/b2b2821Clo
- b2b2966Clo: b2b2966Clo/b2b2966Clo
- b2b3077Clo: b2b3077Clo/b2b3077Clo
- b2b3183Clo: b2b3183Clo/b2b3183Clo
- b2b3260.2Clo: b2b3260.2Clo/b2b3260.2Clo
- b2b3260Clo: b2b3260Clo/b2b3260Clo
- b2b383Clo: b2b383Clo/b2b383Clo
- b2b386.1Clo: b2b386.1Clo/b2b386.1Clo
- b2b508Clo: b2b508Clo/b2b508Clo
- b2b942Clo: b2b942Clo/b2b942Clo
- Bcas3 (BCAS3 microtubule associated cell migration factor): Bcas3<tm1.1Msin>/Bcas3<tm1.1Msin> PMID:29618843
- Bicc1 (BicC family RNA binding protein 1): Bicc1<b2b222Clo>/Bicc1<b2b222Clo>
- Bmpr2 (bone morphogenetic protein receptor type 2): Bmpr2<b2b2556Clo>/Bmpr2<b2b2556Clo>
- Brd2 (bromodomain containing 2): Brd2<em1(IMPC)Wtsi>/Brd2<em1(IMPC)Wtsi>
- Cc2d2a (coiled-coil and C2 domain containing 2A): Cc2d2a<b2b1035Clo>/Cc2d2a<b2b1035Clo>
- Ccdc39 (coiled-coil domain containing 39): Ccdc39<b2b2025.1Clo>/Ccdc39<b2b2025.1Clo>
- Cep290 (centrosomal protein 290): Cep290<b2b1454Clo>/Cep290<b2b1454Clo>; Cep290<b2b1752Clo>/Cep290<b2b1752Clo>
- Cfc1 (cryptic, EGF-CFC family member 1): Cfc1<b2b2736.1Clo>/Cfc1<b2b2736.1Clo>
- Ciroz (ciliated left-right organizer protein containing ZP-N domains): Ciroz<b2b1167Clo>/Ciroz<b2b1167Clo> PMID:39753129
- Cplane1 (ciliogenesis and planar polarity effector 1): Cplane1<b2b012Clo>/Cplane1<b2b012Clo> PMID:25877302
- Cplane2 (ciliogenesis and planar polarity effector 2): Cplane2<b2b2827Clo>/Cplane2<b2b2827Clo>; Cplane2<b2b2804Clo>/Cplane2<b2b2804Clo>
- Cybb (cytochrome b-245, beta polypeptide): Cybb<tm1Din>/? PMID:32655758
- Cyp2c23 (cytochrome P450, family 2, subfamily c, polypeptide 23): b2b386Clo/b2b386Clo
- Dnaaf4 (dynein axonemal assembly factor 4): Dnaaf4<b2b811.1Clo>/Dnaaf4<b2b811.1Clo> PMID:23872636; b2b811Clo/b2b811Clo
- Dnah11 (dynein, axonemal, heavy chain 11): Dnah11<avc4>/Dnah11<avc4> PMID:20511334; Dnah11<b2b1279Clo>/Dnah11<b2b1279Clo>; Dnah11<b2b1727Clo>/Dnah11<b2b1727Clo>; 1 more
- Dnah5 (dynein, axonemal, heavy chain 5): Dnah5<hlb612>/Dnah5<hlb612> PMID:18037990; Dnah5<b2b601Clo>/Dnah5<b2b601Clo>; Dnah5<b2b1154Clo>/Dnah5<b2b1154Clo>; 1 more
- Dnai1 (dynein axonemal intermediate chain 1): Dnai1<b2b284Clo>/Dnai1<b2b284Clo>
- Dock1 (dedicator of cytokinesis 1): Dock1<b2b3190Clo>/Dock1<b2b3190Clo>
- Evl (Ena-vasodilator stimulated phosphoprotein): Evl<b2b2600Clo>/Evl<b2b2600Clo>
- Fgf15 (fibroblast growth factor 15): Fgf15<tm1Sms>/Fgf15<tm1Sms> PMID:15789410
- Foxj1 (forkhead box J1): Foxj1<tm1.1(cre/ERT2/GFP)Htg>/Foxj1<tm1.1(cre/ERT2/GFP)Htg> PMID:37158461
- Fuz (fuzzy planar cell polarity protein): Fuz<b2b1273Clo>/Fuz<b2b1273Clo>
- Gata4 (GATA binding protein 4): Gata4<tm1.2Wtp>/Gata4<+> PMID:17069789
- Ift140 (intraflagellar transport 140): Ift140<b2b1283Clo>/Ift140<b2b1283Clo>
- Ift172 (intraflagellar transport 172): Ift172<avc1>/Ift172<avc1> PMID:21653639
- Ift25 (intraflagellar transport 25): Ift25<tm1a(EUCOMM)Wtsi>/Ift25<tm1a(EUCOMM)Wtsi> PMID:22595669; Ift25<tm1b(EUCOMM)Wtsi>/Ift25<tm1b(EUCOMM)Wtsi> PMID:22595669
- Ift74 (intraflagellar transport 74): Ift74<b2b796Clo>/Ift74<b2b796Clo>
- Kat6a (K(lysine) acetyltransferase 6A): Kat6a<tm1Avo>/Kat6a<tm1Avo> PMID:22921202
- Kctd15 (potassium channel tetramerisation domain containing 15): Kctd15<tm1b(EUCOMM)Wtsi>/Kctd15<tm1b(EUCOMM)Wtsi> PMID:38113115
- Kif7 (kinesin family member 7): Kif7<b2b2254Clo>/Kif7<b2b2254Clo>
- l11Jus16: l11Jus16/l11Jus16 PMID:20511334
- Lama5 (laminin, alpha 5): Lama5<b2b2966.1Clo>/Lama5<b2b2966.1Clo>
- Lrp1 (low density lipoprotein receptor-related protein 1): Lrp1<b2b1554Clo>/Lrp1<b2b1554Clo>
- Mapk7 (mitogen-activated protein kinase 7): Mapk7<b2b2346Clo>/Mapk7<b2b2346Clo>
- Megf8 (multiple EGF-like-domains 8): Megf8<hlb611>/Megf8<hlb611> PMID:34486668; Megf8<b2b1702.2Clo>/Megf8<b2b1702.2Clo>; b2b1702Clo/b2b1702Clo
- Mmp21 (matrix metallopeptidase 21): Mmp21<b2b2458Clo>/Mmp21<b2b2458Clo>
- Mosmo (modulator of smoothened): Mosmo<em1Rroh>/Mosmo<em1Rroh> PMID:34486668
- Myh10 (myosin, heavy polypeptide 10, non-muscle): Myh10<b2b2437Clo>/Myh10<b2b2437Clo>
- Nat8f5 (N-acetyltransferase 8 (GCN5-related) family member 5): Nat8f5<b2b1702.1Clo>/Nat8f5<b2b1702.1Clo>
- Ndst1 (N-deacetylase/N-sulfotransferase (heparan glucosaminyl) 1): Ndst1<b2b2230Clo>/Ndst1<b2b2230Clo>
- Nek8 (NIMA (never in mitosis gene a)-related expressed kinase 8): Nek8<tm1Bei>/Nek8<tm1Bei> PMID:23274954
- Nkx2-5 (NK2 homeobox 5): Nkx2-5<tm1.1Hkas>/Nkx2-5<+> PMID:25028484
- Nr1d2 (nuclear receptor subfamily 1, group D, member 2): Nr1d2<tm1Dgen>/Nr1d2<tm1Dgen> PMID:27058611
- Nxn (nucleoredoxin): Nxn<tm1Hmik>/Nxn<tm1Hmik> PMID:20970343
- Pcnt (pericentrin (kendrin)): Pcnt<Gt(RRU388)Byg>/Pcnt<Gt(RRU388)Byg> PMID:25220058
- Pdgfrb (platelet derived growth factor receptor, beta polypeptide): Pdgfrb<b2b2903Clo>/Pdgfrb<b2b2903Clo>
- Pds5a (PDS5 cohesin associated factor A): Pds5a<Gt(RRM243)Byg>/Pds5a<Gt(RRM243)Byg> PMID:19412548
- Pdzk1 (PDZ domain containing 1): Pdzk1<tm2b(EUCOMM)Wtsi>/Pdzk1<tm2b(EUCOMM)Wtsi>
- Pepd (peptidase D): Pepd<dal>/Pepd<dal> PMID:21472842
- Pitx2 (paired-like homeodomain transcription factor 2): Pitx2<tm1Hmd>/Pitx2<tm1Hmd> PMID:16835440
- Pkd2 (polycystin 2, transient receptor potential cation channel): Pkd2<tm2Som>/Pkd2<tm2Som> PMID:10615132
- Plxnd1 (plexin D1): Plxnd1<b2b1863Clo>/Plxnd1<b2b1863Clo>; Plxnd1<b2b3150Clo>/Plxnd1<b2b3150Clo>
- Prdm1 (PR domain containing 1, with ZNF domain): Prdm1<b2b1765Clo>/Prdm1<b2b1765Clo>
- Psme4 (proteasome (prosome, macropain) activator subunit 4): Psme4<b2b1508Clo>/Psme4<b2b1508Clo>
- Ptpn11 (protein tyrosine phosphatase, non-receptor type 11): Ptpn11<tm1Bgn>/Ptpn11<tm1Bgn> PMID:15273746
- Qsox1 (quiescin Q6 sulfhydryl oxidase 1): Qsox1<b2b2673Clo>/Qsox1<b2b2673Clo>
- Robo1 (roundabout guidance receptor 1): Robo1<b2b872Clo>/Robo1<b2b872Clo> PMID:28592524
- Smarca4 (SWI/SNF related, matrix associated, actin dependent regulator of chromatin, subfamily a, member 4): Smarca4<b2b508.1Clo>/Smarca4<b2b508.1Clo>
- Smg9 (SMG9 nonsense mediated mRNA decay factor): Smg9<em1(IMPC)J>/Smg9<em1(IMPC)J> PMID:27018474; Smg9<tm1b(EUCOMM)Wtsi>/Smg9<tm1b(EUCOMM)Wtsi>
- Snx17 (sorting nexin 17): Snx17<b2b1625.1Clo>/Snx17<b2b1625.1Clo>
- Tbc1d32 (TBC1 domain family, member 32): Tbc1d32<b2b2284Clo>/Tbc1d32<b2b2284Clo>; Tbc1d32<b2b2596Clo>/Tbc1d32<b2b2596Clo>
- Tgfb2 (transforming growth factor, beta 2): Tgfb2<tm1Doe>/Tgfb2<tm1Doe> PMID:11390347
- Tll1 (tolloid-like): Tll1<tm1Dgr>/Tll1<tm1Dgr> PMID:10331975
- Tmem67 (transmembrane protein 67): Tmem67<b2b1163.1Clo>/Tmem67<b2b1163.1Clo>
- Trappc10 (trafficking protein particle complex 10): Trappc10<b2b2416Clo>/Trappc10<b2b2416Clo>; Trappc10<b2b2613Clo>/Trappc10<b2b2613Clo>
- Wdpcp (WD repeat containing planar cell polarity effector): Wdpcp<cys40>/Wdpcp<cys40> PMID:24302887
- Wnt5a (WNT family member 5A): Wnt5a<b2b3077.1Clo>/Wnt5a<b2b3077.1Clo>
- Zbtb14 (zinc finger and BTB domain containing 14): Zbtb14<b2b1982Clo>/Zbtb14<b2b1982Clo>

Further genes annotated to more specific terms (19):
Lefty2, Dync2h1, Rxra, Gdf1, Lefty1, Ptcra, Tpbpa, tga, avc3, Gpc3, Pcsk5, b2b997Clo, Ccn1, Mks1, Srsf10, Pds5b, Zfpm2, Arl6, Bmp4
